Organism: Homo sapiens
Source: Harmonizome dataset HMDB Metabolites of Enzymes
Set type: metabolite
Association: protein-metabolite associations by manual literature curation
Measurement: association by literature curation

Genes (34):
APOE, CETP, P4HB, APOC3, APOA5, PNPLA3, APOA4, PNLIPRP1, LIPF, MOGAT2, CES1, CPT1A, APOB, PNLIP, CD36, PNPLA4, PNLIPRP2, MOGAT1, MGLL, MTTP, CPT2, CEL, PLB1, APOA1, LIPE,
LIPG, MOGAT3, LIPC, CPT1B, DGAT1, LIPA, SLC27A1, DGAT2, LPL

Set: TG(22:0/18:4(6Z,9Z,12Z,15Z)/22:4(7Z,10Z,13Z,16Z))
Link: http://www.hmdb.ca/metabolites/HMDB46872
